Organism: Mus musculus
Source: MouseCyc, ConsensusPathDB

Genes (4):
- Aldh4a1 (aldehyde dehydrogenase 4 family, member A1)
- ENSMUSG00000111321
- Prodh (proline dehydrogenase)
- Prodh2 (proline dehydrogenase (oxidase) 2)

Pathway: proline degradation III
